Phenotype: abolished protein localization to mitotic spindle pole body during metaphase
Species: Schizosaccharomyces pombe
Database: PomBase single-locus phenotype annotations
Description: A cell phenotype observed in the vegetative growth phase of the life cycle in which the localization of a protein to the mitotic spindle pole body during metaphase does not occur.
Identifier: FYPO:0004649
Synonyms: abolished protein localization to spindle pole body during metaphase during mitotic cell cycle; protein localisation to mitotic spindle pole body abolished during metaphase; protein localization to mitotic SPB abolished during metaphase; protein localization to mitotic spindle pole body abolished during metaphase; protein localization to spindle pole body abolished during metaphase during vegetative growth
Parent terms: is a abolished protein localization to mitotic spindle pole body during mitosis

Genes whose perturbation gives this phenotype (2):
- alp7 (kinetochore-associated protein Alp7): alp7-5A-b (amino_acid_mutation, Not assayed or wild type, microscopy) PMID:24937146
- csi2 (protein Csi2): csi2delta (deletion, microscopy) PMID:25253718
